# B cell mediated immunity

Organism: Homo sapiens
Source: miEAA, miRPathDB GO Biological process mature

microRNAs (3):
hsa-miR-187-3p, hsa-miR-503-3p, hsa-miR-6070
